# PMC2258187-gb-2007-8-11-r247-S1.xls-Terao 2006-HUMAN ORTHOLOG OF RAT CORTEX SD DOWN GENE

Organism: Homo sapiens
Source: Enrichr library Rummagene signatures
Set type: gene sets mined from supplementary tables of open-access papers
Resource: https://rummagene.com/

Labelled down (25):
- ARAF (A-Raf proto-oncogene, serine/threonine kinase)
- AVPR1B (arginine vasopressin receptor 1B)
- CAPN9 (calpain 9)
- CCR1 (C-C motif chemokine receptor 1)
- GRIA4 (glutamate ionotropic receptor AMPA type subunit 4)
- GRIN3A (glutamate ionotropic receptor NMDA type subunit 3A)
- GRM5 (glutamate metabotropic receptor 5)
- HSD17B10 (hydroxysteroid 17-beta dehydrogenase 10)
- IGF2 (insulin like growth factor 2)
- IGFBP6 (insulin like growth factor binding protein 6)
- KCNJ1 (potassium inwardly rectifying channel subfamily J member 1)
- KCNJ3 (potassium inwardly rectifying channel subfamily J member 3)
- NES (nestin)
- NOS2 (nitric oxide synthase 2)
- NXPH3 (neurexophilin 3)
- OR1E1 (olfactory receptor family 1 subfamily E member 1)
- OR1E3 (olfactory receptor family 1 subfamily E member 3 (gene/pseudogene))
- PRKCG (protein kinase C gamma)
- SLC18A3 (solute carrier family 18 member A3)
- SMN1 (survival of motor neuron 1, telomeric)
- SMN2 (survival of motor neuron 2, centromeric)
- SOX10 (SRY-box transcription factor 10)
- STK10 (serine/threonine kinase 10)
- TAC3 (tachykinin precursor 3)
- TNFRSF1A (TNF receptor superfamily member 1A)

Study: PMC2258187
